# spinocerebellar ataxia 38

Organism: Rattus norvegicus
Source: Alliance of Genome Resources disease annotations
Evidence codes: IEA electronic annotation

An autosomal dominant cerebellar ataxia that is characterized by slowly progressive ataxia and nystagmus, presenting in mid-adulthood, and has material basis in mutation to the ELOVL5 gene.

Associated genes (1):
- Elovl5 (ELOVL fatty acid elongase 5): implicated via orthology, IEA based on ELOVL5 (Hsa)

Identifier: DOID:0050985
Synonyms: ELOVL5-RELATED CONDITION; SCA38; spinocerebellar ataxia type 38
Parent terms: is a autosomal dominant cerebellar ataxia
